Organism: Homo sapiens
Source: Enrichr library lncHUB lncRNA Co-Expression
Set type: genes whose expression correlates most with the named gene across public RNA-seq samples
Resource: https://amp.pharm.mssm.edu/lnchub/

Genes (100):
CFAP20, EPHA8, DRGX, TCEAL7, RIMBP2, DDC, BEX1, TMEM196, GPR61, CDS2, TMX4, DDX24, GARNL3, HNRNPUL2-BSCL2, SCG2, TMOD1, PCLO, ZNF540, PENK, BSCL2, DRD2, MAB21L1, GPRASP1, UNC5A, SLC35D3,
TCEAL6, EML5, DISP2, PKIA, GPRASP2, CYB561, TAGLN3, CAMK2B, RUNDC3A, DMRTC1B, QDPR, CHGA, TBX20, BEGAIN, RAB3C, SCG5, FAM163B, FAIM2, TERF2IP, NAP1L5, INA, EML6, DYNC1I1, ELAVL4, PROKR1,
UNC80, DIRAS3, DMRTC1, OTP, SYT4, KCNJ6, TRPC7, PHOX2B, TMEM63C, MRAP2, PLCXD3, CHRNA3, AKAIN1, SLC6A2, PTPRN, CPLX2, ATP8A2, SGSM1, TTC8, RPRM, SEZ6L2, ANO5, CDK5R2, CHRNB4, CELF6,
DBH, TSTD2, EGFLAM, SYP, TH, DEUP1, WDR7, DGKK, CHGB, NOL4, GATA2, KLHL3, SPOCK3, PRLHR, PAK3, BEX2, TPH1, ST8SIA3, ATP1A3, GPR22, CLSTN3, HAND2, PLCD4, CELF3, HTATSF1

Gene set: LINC02740
